# neurotransmitter transmembrane transporter activity

Organism: Danio rerio
Source: Gene Ontology annotations
Aspect: molecular function
Evidence codes: IBA biological aspect of ancestor; IEA electronic annotation

Enables the directed movement of a neurotransmitter into, out of or within a cell, or between cells. Neurotransmitters are any chemical substance that is capable of transmitting (or inhibiting the transmission of) a nerve impulse from a neuron to another cell.

Genes annotated directly (1):
- slc29a4a (solute carrier family 29 member 4a): enables, IEA

Genes annotated directly: enables, IBA (4):
- slc17a6a (solute carrier family 17 member 6a)
- slc17a7b (solute carrier family 17 member 7b)
- slc17a6b (solute carrier family 17 member 6b)
- slc17a8 (solute carrier family 17 member 8)

Further genes annotated to more specific terms (2):
- slc18a3a (solute carrier family 18 member 3a)
- slc18a3b (solute carrier family 18 member 3b)

Identifier: GO:0005326
Parent terms: is a transmembrane transporter activity
Child terms with annotated genes: acetylcholine transmembrane transporter activity (2)
